Organism: Mus musculus (genes given as human orthologs)
Source: Harmonizome dataset MPO Gene-Phenotype Associations
Set type: phenotype
Association: gene-phenotype associations from phenotyping studies of knockout mice
Measurement: association by various assays depending on phenotype

Genes (10):
- AGRP (agouti related neuropeptide)
- CPE (carboxypeptidase E)
- DIO1 (iodothyronine deiodinase 1)
- GPD2 (glycerol-3-phosphate dehydrogenase 2)
- NCOA1 (nuclear receptor coactivator 1)
- SLC16A2 (solute carrier family 16 member 2)
- THRA (thyroid hormone receptor alpha)
- THRB (thyroid hormone receptor beta)
- UCP1 (uncoupling protein 1)
- VIPR2 (vasoactive intestinal peptide receptor 2)

Gene list: increased circulating triiodothyronine level
greater amount of a thyroid hormone present in the blood that regulates growth and development, controls some metabolic processes and body temperature, and negatively regulates secretion of thyrotropin by the pituitary gland (Mammalian Phenotype Ontology, MP_0005480)
Link: http://www.informatics.jax.org/searches/Phat.cgi?id=MP:0005480
